LIMK/TESK kinase family
Homo sapiens, HGNC gene groups

LIM-kinases and related TESKs specifically phosphorylate cofilin at Ser-3 and thereby inhibit the actin binding, severing, and depolymerizing activities of cofilin. References: PMID:10512679, PMID:25849865, PMID:24702998, PMID:25864508.

Identifier: HGNC group 1617
Parent terms: subgroup of TKL kinase families

Members (4):
- LIMK1 (LIM domain kinase 1)
- LIMK2 (LIM domain kinase 2)
- TESK1 (testis associated actin remodelling kinase 1)
- TESK2 (testis associated actin remodelling kinase 2)
